Organism: Homo sapiens
Source: miEAA, miRTarBase mature

microRNAs (14):
- hsa-miR-3151-5p
- hsa-miR-3153
- hsa-miR-328-5p
- hsa-miR-4484
- hsa-miR-4668-5p
- hsa-miR-4779
- hsa-miR-486-3p
- hsa-miR-6721-5p
- hsa-miR-6733-5p
- hsa-miR-6739-5p
- hsa-miR-6756-5p
- hsa-miR-6766-5p
- hsa-miR-6774-5p
- hsa-miR-6804-5p

microRNA set: CACNA2D2
